# Diamond-Blackfan anemia 4

Organism: Danio rerio
Source: Alliance of Genome Resources disease annotations
Evidence codes: IEA electronic annotation

A Diamond-Blackfan anemia that has material basis in heterozygous mutation in the RPS17 gene on chromosome 15q25.2.

Associated genes (2):
- zgc:114188 (zgc:114188): implicated via orthology, IEA based on RPS17 (Hsa)
- rps17 (ribosomal protein S17): implicated via orthology, IEA based on RPS17 (Hsa)

Identifier: DOID:0111890
Synonyms: DBA4; RPS17-related Diamond-Blackfan anemia
Parent terms: is a autosomal dominant disease; is a Diamond-Blackfan anemia
